KIF3C (Homo sapiens): relations recorded in curated interaction databases

KIF3C interacts with AKAP12 (IntAct/BioGRID) [PMID 27173435]; BIRC3 (BioGRID) [PMID 30948266]; BMI1 (IntAct) [PMID 34316702]; CAMK2D (IntAct) [PMID 29426014]; CDC5L (IntAct/BioGRID) [PMID 17043677, 31413325]; DISC1 (IntAct/BioGRID) [PMID 17043677, 31413325]; DYRK2 (IntAct/BioGRID) [PMID 27173435]; FMR1 (IntAct) [PMID 31413325]; KIF3A (IntAct/BioGRID/HPRD) [PMID 9450952, 26496610, 28514442, 33961781, 35271311]; KIF3B (IntAct/BioGRID) [PMID 27173435]; KIFAP3 (IntAct/BioGRID) [PMID 26496610, 28514442, 33961781]; KIFBP (IntAct/BioGRID) [PMID 28514442, 33961781]; MAX (BIND) [PMID 12808131]; MCC (IntAct/BioGRID) [PMID 32296183]; NCKAP5 (BioGRID) [PMID 33961781]; PLEC (IntAct/BioGRID) [PMID 30021884]; SAV1 (IntAct/BioGRID) [PMID 27173435]; SNX27 (BioGRID) [PMID 34315543]; STK4 (IntAct/BioGRID) [PMID 27173435]; TFIP11 (IntAct/BioGRID) [PMID 32296183]; UBE2M (BioGRID) [PMID 28581483]; VIRMA (BioGRID) [PMID 29507755]; ZC3H3 (IntAct/BioGRID) [PMID 26496610].
KIF3C is in a complex with KIF3A (IntAct) [PMID 14681455, 23750925]; KIFAP3 (IntAct) [PMID 14681455, 23750925].